# chemical compound accumulation: decreased (IMP)

Organism: Saccharomyces cerevisiae S288C
Source: Saccharomyces Genome Database phenotype annotations

Genes whose perturbation gives this phenotype (1):
- AAH1 (adenine deaminase): null, classical genetics PMID:3086289

Parent terms: is a chemical compound accumulation: decreased
